Organism: Homo sapiens
Source: Harmonizome dataset MiRTarBase microRNA Targets
Set type: microRNA
Association: target gene-microRNA associations from low-throughput or high-throughput microRNA targeting studies
Measurement: association by data aggregation

Genes (1):
- NTRK3 (neurotrophic receptor tyrosine kinase 3)

Gene set: hsa-miR-384
microRNA 384. microRNAs (miRNAs) are short (20-24 nt) non-coding RNAs that are involved in post-transcriptional regulation of gene expression in multicellular organisms by affecting both the stability and translation of mRNAs. miRNAs are transcribed by RNA polymerase II as part of capped and polyadenylated primary transcripts (pri-miRNAs) that can be either protein-coding or non-coding. The primary transcript is cleaved by the Drosha ribonuclease III enzyme to produce an approximately 70-nt stem-loop precursor miRNA (pre-miRNA), which is further cleaved by the cytoplasmic Dicer ribonuclease to generate the mature miRNA and antisense miRNA star (miRNA*) products. The mature miRNA is incorporated into a RNA-induced silencing complex (RISC), which recognizes target mRNAs through imperfect base pairing with the miRNA and most commonly results in translational inhibition or destabilization of the target mRNA. The RefSeq represents the predicted microRNA stem-loop. [provided by RefSeq, Sep 2009] (NCBI Entrez Gene Database, 494333)
Link: http://mirtarbase.mbc.nctu.edu.tw/php/detail.php?mirtid=MIRT004909
